# coronary stenosis

Organism: Homo sapiens
Source: Harmonizome dataset DISEASES Text-mining Gene-Disease Association Evidence Scores
Set type: disease
Association: gene-disease associations from automated text-mining of biomedical literature
Measurement: association by text-mining

Genes (169):
CRP DRC11 APOB UBE2Z ACE HLA-DOB WWC2 HHIPL1 TERF2 COG2 LPA TNNT2 SULT4A1 PLAT LDB3 APOA1 CETP DSE LDB2 PEAR1 FGL1 HLA-DPB2 ITGA2B SGSM3 SERPINE1
AAMP ST20 PARVB AMH ITGB3 CELF4 LDLR ALB MIA3 ELP2 PHACTR1 PON1 MMP3 APOA2 VWF AMD1 ETV3 MMP9 PTCRA MTHFD1L LPL PLG TNNI3 ADAMTS7 ADAMTS3
NOS3 CEP104 PARP15 PARP14 DNAJC16 SPRED1 SLC6A15 SIRPA RCOR1 PSMA6 MTHFR TNFSF4 PCSK9 CPN1 FABP4 LGALS2 ADAMTS4 TPTE CD63 PPP1R12A NCBP1 TCF21 SPP1 APOE ADM2
LMNB2 CDH4 KCNK6 CPB2 TNKS2 TFPI KNG1 FRMD6 PPIA ADSS2 INS GCKR VAV3 HMGCR IGLV5-52 ADRA1A IL6 GDF15 GLS HVCN1 CYBA IL1B FGF2 SOD2 HMMR
GLB1 NKX6-2 ANG ADRA1D ICAM1 FABP3 BCO1 ELP1 OLR1 TNKS MSR1 PDHX CLPS CCL2 PDGFD SELP CX3CR1 PRDM2 FOXD3 HYLS1 TLR4 KLF5 TTN LPP LIPG
SERPINC1 CA6 NPY CDK11A SIX5 MLX F2R EFNA5 FDFT1 MBTPS1 FGF1 MTR SORT1 ITGA4 ADA F12 STAB2 BRD4 PIK3C2A COL4A1 GLS2 KCNJ13 RARRES2 TUBA1A LTA
GREM2 FKBP1A PCNA CCR2 ATP2A2 FGF4 VCAN ELN KLF10 CCR5 MECOM MMP12 ERAS CXCR2 SAA1 MMP2 ERVW-1 CXCR3 ADM
